regulation of dopamine receptor signaling pathway
Mus musculus, Gene Ontology annotations

Any process that modulates the frequency, rate or extent of a dopamine receptor signaling pathway activity. A dopamine receptor signaling pathway is the series of molecular signals generated as a consequence of a dopamine receptor binding to one of its physiological ligands.

Identifier: GO:0060159
Synonyms: regulation of dopamine receptor signalling pathway
Parent terms: is a regulation of G protein-coupled receptor signaling pathway
Regulates: regulates G protein-coupled dopamine receptor signaling pathway
Child terms with annotated genes: negative regulation of dopamine receptor signaling pathway (6); positive regulation of dopamine receptor signaling pathway (5); regulation of adenylate cyclase-inhibiting dopamine receptor signaling pathway (1)
Aspect: biological process
Evidence codes: IBA biological aspect of ancestor; IEA electronic annotation; IMP mutant phenotype; ISO sequence orthology; ISS sequence or structural similarity

Genes annotated directly (5):
- Gabrb3 (GABRB3, gamma-aminobutyric acid type A receptor subunit beta 3): acts upstream of or within, IMP PMID:22114279
- Alk (anaplastic lymphoma kinase): acts upstream of or within, IMP PMID:17487225
- Lrrk2 (leucine-rich repeat kinase 2): involved in, IMP (occurs in forebrain) PMID:24464040; IBA; IEA
- Dtnbp1 (dystrobrevin binding protein 1): involved in, ISS; ISO
- Rgs8 (regulator of G-protein signaling 8): involved in, ISS; ISO

Further genes annotated to more specific terms (9):
Palm, Prmt5, Drd3, Rgs4, Drd2, Prkcb, Cav2, Prkca, Vps35
